G protein-coupled serotonin receptor signaling pathway (GO:0098664)
Homo sapiens, miEAA, GO Annotations indirect mature

microRNAs (7):
- hsa-miR-4329
- hsa-miR-6761-5p
- hsa-miR-203a-3p
- hsa-miR-4303
- hsa-miR-4251
- hsa-miR-580-3p
- hsa-miR-22-3p
